regulation of protein localization to centrosome (GO:1904779)
Mus musculus, miEAA, GO Annotations indirect mature

microRNAs (4):
mmu-miR-1967, mmu-miR-298-5p, mmu-miR-31-5p, mmu-miR-709
